# adenosine kinase activity

Organism: Xenopus laevis
Source: Gene Ontology annotations
Aspect: molecular function
Evidence codes: IEA electronic annotation

Catalysis of the reaction: ATP + adenosine = ADP + AMP.

Genes annotated directly (1):
- adk.S (adenosine kinase S homeolog): enables, IEA

Identifier: GO:0004001
Synonyms: adenosine 5-phosphotransferase activity
Parent terms: is a nucleoside kinase activity
